Placopecten magellanicus: curated Gene Ontology annotations
Source: UniProt-GOA
Evidence codes: ISS sequence or structural similarity

ATP hydrolysis activity (molecular function, GO:0016887)
- Q26065 (Actin, adductor muscle): enables, ISS
